GO term: DN2 thymocyte differentiation
Species: Homo sapiens
Database: Gene Ontology annotations
Description: The process in which a relatively unspecialized cell acquires the specialized features of a DN2 thymocyte. A DN2 thymocyte is a CD4-,CD8- thymocyte that is also CD44+,CD25-.
Identifier: GO:1904155
Parent terms: is a T cell differentiation in thymus
Aspect: biological process
Evidence codes: IEA electronic annotation; ISS sequence or structural similarity; TAS traceable author statement

Genes annotated directly (2):
- PTPRC (protein tyrosine phosphatase receptor type C): involved in, TAS (occurs in small intestine) PMID:15557316
- CCR6 (C-C motif chemokine receptor 6): involved in, ISS; IEA
